Organism: Mus musculus
Source: Rat Genome Database disease ontology annotations
Evidence codes: IAGP association of genotype and phenotype; IMP mutant phenotype; ISO sequence orthology

Genes annotated directly (6):
- Raf1 (Raf1 proto-oncogene, serine/threonine kinase): ISO from ClinVar PMID:11447113; ISO from CTD PMID:17603483
- Map2k2 (mitogen-activated protein kinase kinase 2): ISO from ClinVar PMID:17366577
- Epha2 (Eph receptor A2): ISO from CTD PMID:22845314
- Ptpn11 (protein tyrosine phosphatase, non-receptor type 11): IAGP from MouseDO; IMP PMID:21339643; ISO from ClinVar PMID:10616841; 3 more
- Braf (B-Raf proto-oncogene, serine/threonine kinase): ISO from ClinVar PMID:17704260
- Pten (phosphatase and tensin homolog): ISO from CTD PMID:11685670

Disease: Noonan syndrome with multiple lentigines
A RASopathy that is characterized by autosomal dominant inheritance of brown skin spots called lentigines that are similar to freckles, heart defects, widely spaced eyes a sunken chest or protruding chest and short stature.
Identifier: DOID:14291
Synonyms: Capute-Rimoin-Konigsmark-Esterly-Richardson syndrome; Cardiocutaneous syndrome; cardio cutaneous syndrome; cardio-cutaneous syndromes; Cardiomyopathic Lentiginoses; Cardiomyopathic Lentiginosis
Parent terms: is a autosomal dominant disease; is a RASopathy; is a congenital heart disease; is a syndrome; is a pulmonary valve stenosis; is a Lentigo; is a Multiple Abnormalities; is a Craniofacial Abnormalities
Child terms with annotated genes: Noonan syndrome with multiple lentigines 1 (1); Noonan syndrome with multiple lentigines 2 (1); Noonan syndrome with multiple lentigines 3 (1)
